Set: PMC5388758 F5
Species: Homo sapiens
Database: Enrichr library PFOCR Pathways 2023
Study: PMC5388758
Set type: genes read from a pathway figure of a published paper
Resource: https://pfocr.wikipathways.org/

Genes (15):
AGER C1S C1S1 C1S2 C2 C3 C4A C4B C5 C6 C7 C9 PTEN RORA TCN1
